Organism: Xenopus laevis
Source: Xenbase phenotype annotations

Genes whose perturbation gives this phenotype (4):
- fermt2.L (FERM domain containing kindlin 2 L homeolog): morpholino injection PMID:33999995
- fermt2.S (FERM domain containing kindlin 2 S homeolog): morpholino injection PMID:33999995
- ihh.L (indian hedgehog L homeolog): morpholino injection PMID:22309705
- ihh.S (indian hedgehog S homeolog): morpholino injection PMID:22309705

Phenotype: decreased size of the ceratobranchial II
An abnormal reduction in the size of the ceratobranchial II.
Identifier: XPO:0103328
Synonyms: abnormally small ceratobranchial II
